Organism: Homo sapiens
Source: GTRD 20.06 (part 13 of 16)
Method: at least one ChIP-seq meta-cluster of the factor in the promoter, -1000 to +100 bp from the transcription start site

Bound genes, continued:
AL513321.2, NR1H3, SRP14, NIPAL3, ENSG00000233526, LOC105374593, AC244093.3, STAC3, OAS2, MIR4632, ASTN1, ENSG00000229334, TMEM245, SOX1, PSMA2P3, TANK, SLC6A19, CLEC7A, RPL7AP6, AC117522.2, PIK3R6, SRRM1, AC026316.2, MIR3680-2, AC093627.3,
MRPL46, CPS1-IT1, AL355097.1, ENSG00000230555, LINC03008, ENSG00000258332, RN7SL646P, KCNJ1, LINC03078, CD59, MAP1A, SEC11A, ENSG00000206828, LOC100422548, ENSG00000275939, MIR5680, ENSG00000235201, KIF14, AL645939.4, LOC124905067, PSME1, MAGOH-DT, TTC39C, EPB41L4A-DT, MIR4730,
TRAFD1, ENSG00000233347, ENSG00000230641, SHROOM3, ENSG00000186493, ABCG5, VEGFD, ENSG00000260328, ODR4, LINC00364, ENSG00000254483, AL022323.2, CYP2B6, ENSG00000264373, LOC100421122, RPS3AP46, OR8X1P, AC130710.1, CYC1, DIS3L2, RNU6ATAC30P, ENSG00000275198, ENSG00000274491, ENSG00000251513, RAB37,
SAPCD1, ENSG00000277129, SCTR, PIGS, RAB11FIP4, CELSR1, ZCCHC18, RNF150, LINC00237, SKIC3, LOC107985433, SEC14L1, ZNG1F, CCR7, ENSG00000234336, OVGP1, MIR1229, ENSG00000279173, AKAP8, ROM1, XPOT, CACNB4, AL354956.1, MIR543, ENSG00000243440,
URAHP, ENSG00000274878, PARVA, EVX2, LINC02914, Z94721.1, ATPAF2, ENSG00000197214, ENSG00000266858, OAZ3, MMP3, PRF1, UBR7, ZMIZ1, LINC00877, PAK6-AS1, HLA-F, IL13RA2, ENSG00000224040, TRGV2, AC020931.1, MIR4692, AC009118.2, AL592464.2, IGLL5,
EPHX1, ENSG00000258503, MZF1, TMEM74B, CD109, ACP7, PRB2, RN7SL753P, AL445288.1, FBXO10, AC010538.1, TASOR, ENSG00000266981, MAGEA12, ACTP1, SULT2B1, CHROMR, AC243773.2, IGHD3-10, HDAC4, SNORA74B, RNU2-36P, PAN2, ENSG00000275029, RNA5SP207,
GSK3B-DT, HDAC9, LINC02259, KRT86, ADAMTS4, LCMT1-AS1, RPL21P12, RCVRN, ENSG00000250692, CFAP107, ZNF487, PXDNL, TAS2R9, INPP5A, GTF2E1, TM4SF4, ENSG00000245970, B4GALT1, SNRPN, ZNF207, ENSG00000241661, ENSG00000270385, DDIAS, ENSG00000272762, FARS2-AS2,
EMC1, CFHR5, AC074032.1, AL357558.1, ATXN2L, ARHGAP42-AS1, UTP14A, PEX1, PPCDC, ENSG00000254273, SAMD9L, APOLTP, ENSG00000204791, ENSG00000272162, UGT1A3, TNKS2-DT, ENSG00000251361, AC100793.4, PJVK, ADAM29, NIP7, MTREX, ZNF267, ENSG00000256028, RNF208,
LOC101929227, NUP210, ZNF175, RPL36AP41, PRSS16, MIGA1, SNX25P1, COX7B2, RN7SL488P, RNA5SP264, CCDC159, RNU6-824P, LOC101927375, POLR2F, MIR4284, ENSG00000237054, ZNF704, DMRTA1, ENSG00000227540, DFFA, DHTKD1, LINC02386, ENSG00000280607, ZMAT5, RNU6-693P,
SETD4, ENSG00000235298, SHLD1, AC087742.1, ENSG00000215380, ENSG00000283224, IL20, NEDD4, PRTG, PSPC1, PSMD9, TMEM78, CR936218.1, IGLVIV-53, ACADVL, KLK7, ENSG00000237360, RN7SKP81, ENSG00000238275, COG6, LOC101928053, PLEKHA8, LOC124901612, SNCAIP-AS2, TNFRSF11A,
ENSG00000243822, RMC1, C1QTNF2, AC004946.2, CALHM1, AC022706.1, UGP2, SAMHD1, LINC02145, ENSG00000250600, HPN-AS1, AC009511.2, AKAP6, ENSG00000251436, PBX1, RFX4, AC096920.1, RNF111, TOMM6P1, ENSG00000249846, ADCY5, EFCC1, SUSD6, ENSG00000213703, LINC00222,
RMDN2, C3orf38, EPN1, SMBD1P, RPL12, TGFA-IT1, SMAP2, AL158832.1, NDUFAF8, ZNF775, AC007881.2, AC079015.1, ENSG00000256566, USP34, MRGPRX1, AC106874.1, IL36R, CCL26, AC051619.6, NBAS, GPR179, ENSG00000213409, ZNF417, SNORA10B, PNPO,
ENSG00000253512, ZNF542P, AC005304.1, CADPS, SLC18A2, OR2H2, FILIP1, IGLV7-43, ESM1, ZNF563, CKLF, LOC124901196, POU4F1, FDPSP9, MBNL1, AC008569.1, FDFT1, H2BP3, RNU6ATAC, RPL34P30, SLC1A1, AL022328.1, AC091180.5, VINAC1P, ENSG00000216966,
C6orf120, ENSG00000231470, RPRD1B, EPHA5, PCDH12, MICA, RFESD, ENSG00000268465, RMP24, CFAP73, ZNF449, ENSG00000254791, ENSG00000268088, ENSG00000254450, PRR14L, LINC00896, HLA-DQB1-AS1, IL12A, SUSD5, DHRS4L1, SNTG1, CASP7, ENSG00000224358, FFAR2, RPS27AP8,
LOC339685, OCM, ENSG00000280403, LMBR1, AC013733.1, CDNF, MEST, SHROOM1, TSLIG3C, CINP, MRPL42P6, FUT9, AC253576.2, SYN2, AL136114.1, TUBA4B, CSTF1, ARL16, TFF3, AC131649.1, MIR466, RILP, PLA2G4F, RECK, ENSG00000280904,
RFX5-AS1, TIMMDC1, RAVER1, LOC124904403, LINC02848, BIVM, LIF-AS2, ENSG00000229906, PAXIP1, C19orf53, AC008705.2, MFNG, ENSG00000279372, TMEM192, LYZL6, ENSG00000233366, ENSG00000204053, LOC105372430, ENSG00000262953, ENSG00000242337, ENSG00000256826, DNAJB5-DT, LIMS1-AS1, PTGER4, RPL23AP42,
ENSG00000270726, ENSG00000279490, NEIL1, MIR4502, RASD1, ENSG00000256650, LAMP1, RNA5SP344, AC099811.4, ENSG00000239443, ARPC1B, LINC02684, GIGYF1, LRCH4, UCHL1-DT, ENSG00000236491, FBN1, ENSG00000250147, ENSG00000257883, ENSG00000229703, ENSG00000250391, ABCA4, AC105046.1, CCDC9B, ENSG00000258380,
RNA5SP104, MIR8079, AC010605.1, ENSG00000255198, MADD-AS1, AL512598.1, LINC03102, HSBP1L1, AL390778.2, AC130650.2, CAPS2, LOC124903372, ENSG00000248640, AC010168.2, NBN, AC097358.2, USP36, FGFR4, WASHC2FP, THRAP3P1, TMEM43, SLTM, RPS9, LOC400627, ENSG00000234108,
EBLN3P, SPMIP6, DDN-AS1, LAMC2, ZSCAN2, TRAV12-2, AP001434.1, ENSG00000230005, AP001476.1, ENSG00000259375, ENSG00000253181, SOD3, ISLR2-AS1, MOB3B, ENSG00000267519, ENSG00000257254, ENSG00000232668, FASN, AC011509.2, AC145207.7, ENSG00000279752, ENSG00000255585, STMN3, TAF5L, AL445423.1,
FAM86MP, AGKP1, RNU7-196P, ENSG00000279236, ERO1B, TMEM26-AS1, AL357033.1, MXRA8, CD46P1, RPS20P25, ENSG00000278934, CDX2, ENSG00000232203, RNU6-275P, ENSG00000199927, C7, MIR4428, KLF8, ENSG00000232702, SLC35F1, MIR5091, ENSG00000250282, RNU1-21P, UBQLN2, N4BP2L1,
YDJC, ENSG00000255121, ENSG00000271399, SLC16A9, ENSG00000235720, ENSG00000254119, AL731533.1, PDLIM3, BIRC7, PARM1, ENSG00000233613, ENSG00000238138, KLRG2, GTF2IP4, AC116351.2, RNU1-16P, ENSG00000270719, ENSG00000261303, OTUB1, AEN, AC007993.2, DNAH1, C14orf180, ENSG00000236341, RPL23AP54,
LRRC61, MIR302C, NBEAP4, CEBPE, CLDN20, CEP95, AC018358.1, CNOT11, G3BP1, TRG-AS1, OR52A4P, WDR3, ENSG00000214141, CNTROB, HAS2-AS1, ENSG00000233352, ITM2A, MIR329-1, AP000936.1, CRYL1, AC013437.1, PRDM1, GFRA2, PYROXD1, ENSG00000279040,
AC008655.2, AL049780.1, AC020913.3, LINC02403, SLIT1, ENSG00000282527, RN7SL442P, AL022324.3, LINC01276, ARHGEF5, RN7SL751P, ENSG00000270632, RNF40, MEOX2, AC092747.1, SERPINA4, TBC1D22A, ENSG00000242911, LOC105371574, ADAM24P, ELOVL2-AS1, KRTAP9-3, AC026471.3, GSAP, SNCB,
ZNF260, ENSG00000112541, AC006296.1, AL008628.1, ENSG00000230310, LINC00207, NPY1R, AC112236.2, MTFR1, NHLRC3, NMRK1, AC011462.4, KNOP1, FAHD2A, ENSG00000249255, ENSG00000228791, ENSG00000225727, UVRAG, ENSG00000234117, ENSG00000235554, PDIA4, LINC03227, MTATP6P21, SLC30A7, KCNMB2,
AC211476.2, TMEFF1, ENSG00000234692, ENSG00000228305, ZNF699, RNU4-39P, VCPKMT, PIGA, CORO7-PAM16, UBE2Q1, FGG, KRT18P4, RBAK-RBAKDN, MOBP, PPP1R14C, AC079598.1, TCF7L2, RPL23P7, ENSG00000230739, KHDRBS2, THY1, HOXB8, TWSG1, AL031056.1, SCAT8,
TRIM45, SNORD38C, ENSG00000271385, CRYBG1, UTP20, FMC1, ENSG00000178836, AC008731.1, LRRN1, LINC02875, SIRAL1, RNU6-5P, TLR10, CCDC22, POPDC3, AC018695.2, RN7SL670P, ENSG00000261965, ENSG00000279074, AC135050.5, LRRCC1, CDC42EP4, CNGA3, AC012506.2, LINC02639,
C5orf58, LYRM7, STAM-DT, CEACAM3, LINC01056, JUNB, ZNF605, WFDC6, ENSG00000271918, RNU6-19P, AP001269.4, ENSG00000228252, ENSG00000275359, PINK1, ENSG00000183239, OCLN, SNORD107, C11orf68, BAIAP3, AC011676.4, ENSG00000260545, GLDN, LNC-LBCS, APOBEC4, AC069287.2,
ENSG00000279086, ENSG00000241418, EPCIP, KLC4, AL390719.2, DPH3P2, NANOS1, AP000692.2, DCAF1, C1orf141, CYP26A1, EHBP1L1, AC006960.2, ENSG00000224043, SUV39H2, AC015802.1, ENSG00000259591, ENSG00000251689, AC108448.1, DAB1-AS1, RFT1, NRARP, FRMD6, ENSG00000278410, SLC22A3,
ENSG00000231549, C1orf74, ENSG00000276960, PRSS22, ENSG00000214460, KCP, AL359764.1, GPX3, NEURL2, AC009269.3, HECTD2, AC092916.1, ENSG00000250377, ENSG00000283263, HOXA10, Z98884.2, ENSG00000178081, MTND4P6, ZBTB49, LINC01720, ZNF428, CELF4, TMX1, GCNA, OR6S1,
PSEN2, LOC100130548, DYRK3, TUBGCP6, ENSG00000268149, NVL, SYNPO, HIST1H3B, ENSG00000254489, CCDC77, AL355974.1, TGIF2, CCNL2, ATP5MC1, ZNF343, ERCC5, SSR2, AC022167.2, GNAI2, GATAD1, LOC107985645, ENSG00000235349, MLST8, TSHB, IQCH,
MIF, BX649601.1, APOL4, MIR1243, AL139317.3, RPL34P3, ENSG00000214904, AC139530.3, SBK2, INSM1, SYMPK, ST7-OT4, C8orf34-AS1, ENSG00000259723, HMGB1P43, ENSG00000256044, LINC01498, SPACA7, ADNP2, OR10J6P, TTC23, RNU6-832P, ENSG00000279746, ZMAT1, RN7SL336P,
ENSG00000227799, MIR527, GCN1, SH3GL2, ADAMTS7, AL138760.1, RTL10, KRT8P12, PCGEM1, KCTD21-AS1, ENSG00000271353, SMIM36, MTCO1P3, KRT8P36, PSMC2P1, RPL13AP5, ENSG00000235532, ENSG00000241651, ENSG00000281490, OGFRL1, AC097381.3, SLC13A5, GADD45B, ENSG00000103200, ALG1L1P,
S100G, ENSG00000234119, SBF1P1, EAF1, AP000688.3, ARL17B, AC233992.1, ZNF385D, LINC01697, ZNF274, EIF4A1P12, ENSG00000232595, RN7SL636P, SNHG32, TMEM165, AL121894.2, ASIC4, ENSG00000259372, ENSG00000228837, DES, LRRC4B, ZNF485, SPMAP2, ENSG00000258251, LINC02052,
S100PBP, MIR4794, KRTAP19-7, ENSG00000248715, EHMT1, ENSG00000279876, ENSG00000269145, ENSG00000227436, ADH4, RNU6-597P, ESRRG, ENSG00000280303, SLC12A6, PRXL2C, FHAD1-AS1, NUDT5, SCTR-AS1, DBX1, VAT1L, ZKSCAN8P2, ITGB1-DT, AP001978.1, USP4, ENSG00000278797, ENSG00000251521,
AC114956.1, ZBTB1, ENSG00000273677, SNORD114-1, LRRC71, AC092422.1, AC013762.1, DR1, LOC124903750, PRSS3P3, ETF1, GOSR2, AC005529.1, AC023300.1, TRIM31, NOTUM, LINC01159, CD200R1, ENSG00000279533, ENSG00000230290, KANSL2, RNU6-295P, B3GALT4, MRPL42P3, SNORA13,
ATP13A4, OBP2B, CR2, RPS20P28, ENSG00000254453, EME1, KCNC4, AC018695.4, LINC02361, ENSG00000227742, AC008060.2, LOC124900476, ANKS4B, SMG1P5, AC010973.2, ASTN2-AS1, ZNF189, ENSG00000249175, ENSG00000277757, ENSG00000063587, AC124016.2, MAN2B1, LSM3, HAX1, MIR3649,
RNU6-101P, ADAMTS15, MS4A5, AC009656.1, FGF19, EPHB2, SLC25A45, MDH1B, RNU6-1306P, AC026401.1, PTPN13, ENSG00000248585, SLC50A1, SEMA4B, AC055811.1, AGER, CEP85, PREB, SSC4D, LINC02915, NSRP1, ENSG00000276667, GLCE, AC092431.1, EMCN,
DPY19L2P3, CLDND2, H3C8, IGLV3-22, RN7SL756P, AFF2, MCM8, ARSF, SAA2, RBM27-POU4F3, AC005606.1, CERS6, AC006483.2, ZFP91P1, VRK3, TESMIN, GPRC5D, ENSG00000280044, CYB5R3, ENSG00000253072, AC133644.2, MIR5189, ARHGAP9, ENSG00000271220, AP005901.2,
ENSG00000255533, ENSG00000250091, ENSG00000236030, CYP4A22, NKPD1, LOC124900256, ENSG00000269307, ENSG00000253923, RN7SL764P, GPR141, TRERF1, MIR125B1, HLA-J, ARAP1-AS2, NCAPD2, ENSG00000280363, ENSG00000271187, B3GNTL1P2, PPT2, RNU2-19P, AP002907.1, RN7SKP132, PBK, WFS1, KCNMB3,
RFTN1P1, AC090260.1, DAAM2, PLAT, STX2, ZNF606-AS1, ENSG00000283529, CPSF3, ENSG00000222438, HMGB1P39, LINC02931, ENSG00000233918, MIR744, ITGAM, ZNF544, SELENON, LOC101928965, SCGB3A1, AL136141.1, ZFP42, ENSG00000183308, TRBJ2-5, UBE2Q2P2, OR9I3P, SECTM1,
SPINK5, HOXB13, ENSG00000251735, DRAXIN, NUP93, RN7SL598P, SKOR2, ENSG00000228782, ENSG00000257773, AC137590.1, ENSG00000249307, AC104532.2, SNRPF-DT, AC090517.2, SELENOTP2, LINC02744, IGLV5-45, ENSG00000235282, ENSG00000203761, ENSG00000283229, AL355297.2, RFC4, SNORA56, AC012615.1, AC137932.3,
NARS1, SMIM2-AS1, SPATA33, TCEAL4, CCDC81, ENSG00000227621, TMEM38BP1, ENSG00000226209, OR1C1, RNU6-887P, MIR302D, LOC100288510, C13orf42, GALE, FLJ12825, MIR4671, ENSG00000225422, ACLY, KDELR1, ENSG00000223503, ZBTB9, MIR4662A, ILDR2, KIF18B, ENSG00000282111,
SKA2, ENSG00000116652, AC246785.3, FGD5P1, LOC105376713, ENSG00000254842, RN7SL495P, GPAT4, PANK2, ENSG00000271793, KIAA2013, MIR202HG, A4GALT, RN7SL668P, LOC105372524, DVL1, ENSG00000227682, TJP3, PPARGC1A, FIGN, ENSG00000248778, SNORD35B, DAB2IP, PDZK1P1, TSSK5P,
LINC02897, NLRP9, C1D, TNRC6A, KRT18P1, ENSG00000249112, SNORD113-6, MAP3K20-AS1, AC005740.4, BRSK1, RNU6-487P, ENSG00000267047, APP-DT, SAV1, ENSG00000271749, LIMA1, SMCO1, ENSG00000237396, ENSG00000233531, SEC23A-AS1, H2AC10P, ENSG00000232238, EIF2AK1, MATN1-AS1, PES1,
ENSG00000254091, ENSG00000235930, AC011479.3, ENSG00000278995, DNAJC4, ZNF826P, ENSG00000243799, AKR7A2, TMEM182, KRTAP1-5, AF131215.7, XIAP, TRAPPC1, ENSG00000270870, AC079354.2, ZNF230-DT, ZNF236-DT, AC012668.2, DKKL1, ZNF695, LOC124900219, RNU6-642P, CELF6, ENSG00000271482, LCP2,
ENSG00000231120, KASH5, AL359475.1, LOC124906195, DDB1, ACE2-DT, ZFYVE9, AL162394.1, PSMC4, AP000350.7, ENSG00000275227, FABP5P5, SEC23A, ENSG00000225415, LRP2BP, SERPINB10, ENSG00000224685, ENSG00000229473, AL049775.2, ENSG00000260403, RN7SL63P, WDR13, SNORA22C, MIR802, EIF3D,
AC006213.4, KLHDC4, ALX4, MRPS9-AS2, CTR9, CDC42BPG, ENSG00000227295, FAR2-AS1, AC027307.3, ARL11, RNA5SP488, SEMA3E, GAL3ST2, ITPRIPL1, PRSS8, APBB1, ENSG00000174403, TMEM272, ENSG00000243974, CNOT1, A2ML1, ENSG00000227835, ADCY7, AC090360.1, LRP4-AS1,
PSME2P3, PRMT5, FBXO42, XBP1, CEP43, ENSG00000267634, KLHL18, LINC02380, ERCC2, RHOBTB1, ENSG00000241473, FTMT, AC011500.3, USF1, ENSG00000280142, LINC02611, ENSG00000268589, ATP8B4-AS1, APLP2, ENSG00000270618, AC022113.1, VESTAR, OR4D8P, ENSG00000239783, GAPLINC,
ANXA3, AC022469.2, AC002384.1, AMY2B, HBM, AL589843.1, CPLANE1, CHCHD3, PLXNA3, SBNO2, GYG1, TAB2, Metazoa_SRP, LOC100289206, RPL35, SNORA63C, LRRC8E, AC015911.5, RHOV, LOC124900452, H3P3, AC008543.5, NFKBIZ, RNU5A-5P, FAP,
ENSG00000234177, RPS8P5, AC090772.1, AC010883.1, EBLN2, FAM221B, MRGPRF, ENSG00000250853, ENSG00000258959, ENSG00000281656, MTND1P15, SNRNP27, RPS10P2, AL590483.1, GLP2R, ENSG00000224295, AC055855.1, RN7SL553P, ENSG00000275919, AC006116.5, FAM153CP, COX15, ENSG00000258881, RAB9A, KDELR2,
ENSG00000266184, PITPNA-AS1, AC093732.1, ENSG00000272154, BCL2L1-AS1, ENSG00000260274, ADAM19-AS1, TAFA5, ENSG00000170647, BX539320.1, TP53, SLC60A2-DT, ENSG00000242531, ENSG00000251550, DNAAF3, SHLD2, RN7SL865P, ENSG00000267335, LEO1, PABPN1, ENSG00000240122, RPL12P12, FANCF, EPHA3, AC100778.3,
ENSG00000251174, HBD, LINC00664, ENSG00000224403, FGF17, ENSG00000267980, RNU2-46P, UCP3, CYRIB, ARHGAP24, GREB1L-AS1, ENSG00000237748, ENSG00000239919, FGF18, AC019193.3, AL445193.2, MIR4452, RPS18P3, ENSG00000219294, DYSF, RNU6-425P, RHBDL3, DTHD1, CNIH2, CEP128,
ZBED3, CLDN14, CFTR-AS2, ADAMTS16-DT, POLD4, FXYD6, ENSG00000231184, DNAH8, RPL41P2, KRTAP3-4P, AP000356.1, TMEM252, MARK2P4, TRAPPC10, ENSG00000251439, TNFRSF8, ENSG00000253396, ENSG00000275146, LINC02504, LOC283683, SDR42E2, ENSG00000175741, LOC196469, IL1A, ENSG00000227417,
ENSG00000225275, PPP1R10, JMJD1C-AS1, RFC2, LOC124905258, NPIPB4, RORB, RPL10P7, OR52E8, SCML1, ABHD14B, MIR593, ENSG00000254708, ITPR1, LINC00467, MAP3K3, UQCC3, AL391069.1, CHST15, AL589935.1, AHI1, ENSG00000224637, DCHS1, AC019209.2, ZNF280C,
RPLP1P10, ENSG00000280420, MCCC1, AC105415.1, RNU6-1231P, LINC01929, MIR623, MOCOS, ENSG00000221961, RNU4ATAC2P, ETV1, ENSG00000266959, CATSPERE, S1PR2, ENSG00000229862, CLDND1, SYNPO2, RNU4-67P, CATSPERD, SNORA26, ENSG00000220660, FLII, ENSG00000259023, GLG1, SF3B5,
RNU6-1121P, AC011632.2, SLC10A7, ENSG00000255376, SIGLEC7, LYZL2, RALA, DLX2-DT, RDH8, NFRKB, ENSG00000277324, ARL13B, ENSG00000283245, INPP5D, RNU6-939P, AL161937.1, LOC124905349, AC012150.1, ENSG00000280287, ZBTB18, PATL2, MIR206, AP000894.4, ENSG00000283257, ENSG00000230673,
AC012363.1, STXBP1, RNU6-358P, ENSG00000232320, MYOZ3, SMG7-AS1, PLA2G4E-AS1, ANKRD42-DT, DLGAP4-AS1, ENSG00000227623, GNPDA1, TAGAP-AS1, AC022031.1, AC012507.3, AC007834.1, HSPD1P5, ARL2-SNX15, RAET1G, RNF32, VSTM2B-DT, RNU6-1298P, ENSG00000225039, PASK, LOC124900464, TMEM248P1,
MAS1LP1, LOC105379230, TSTD3, FBXW10B, RPS29P10, DFFB, ENSG00000240513, C1QTNF9, MERTK, ENDOU, ENSG00000255583, ENSG00000216676, KRT18P65, ENSG00000236869, C11orf21, LOC124902537, URGCP-MRPS24, AL355306.2, RAB25, AGPAT5, LRRC74B, SENP6, RPL13AP19, ZBTB7C, ENSG00000270681,
HSPB7, ENSG00000240298, ENSG00000236085, MFF, RBBP7, ARHGAP33, ENSG00000180610, ENSG00000279617, ENSG00000275589, SNCAIP, LINC01945, FOXN3-AS1, NTNG2, VPS52, ENSG00000253232, AC016590.1, CYP2R1, ENSG00000277357, WDR11, SPOCK3, BAP1, ENSG00000250290, GPSM2, ENSG00000272508, ENSG00000236519,
SYT11, AC105177.1, SNAI1, ENSG00000225355, PTPN4, AC010776.2, DDHD1-DT, CHPF, RPL21P92, AC011939.3, ENSG00000251135, ENSG00000255396, AC074212.1, RNY4P25, LINC01788, PGM1, MTND5P11, DYNLRB2, ING4, MIR3158-2, ENSG00000269473, HNMT, SNORD10, LATS1, ENSG00000233264,
RNA5SP309, MIR3074, SPATS2, LOC730668, AC023906.3, LINC01354, PRKRA, OR10AK1P, MTRFR, RPL36AP47, AL606970.1, ENSG00000278952, SNHG21, AC011632.1, CLN8, ENSG00000215480, AL109811.4, RASL11A, ENSG00000257327, ENSG00000276210, BAG2, VPS26A, ENSG00000274381, DSTNP3, PIF1,
BAALC, ATP1A1, AL157400.5, ZNF569, ENSG00000235415, CSMD3, ENSG00000213036, AARS2, THRB, EOLA1-DT, LOC124900329, ZNF837, ENSG00000278151, AC015845.2, CDPF1, ENSG00000226443, RPL34P16, DNAJC22, ENSG00000265799, CDKL3, MYHAS, CYP4F8, ENSG00000219575, ENSG00000243402, ENSG00000226549,
HIPK3, AC004449.1, OR4F15, PPAT, BAZ2B, TEX48, GPR37, MIR8075, EAF2, SH2D5, GPD2, ENSG00000187762, ZNF833P, AC011933.4, ENSG00000268336, ENSG00000233516, TIGD4, STXBP5, AL355483.1, RN7SL117P, RAD51-AS1, ENSG00000260101, SNORA74D, RPS27L, ENSG00000232389,
ENSG00000237854, NFYC, OSBPL11, ENSG00000280916, AL392046.1, ENSG00000254854, AL031848.2, GAS5, AL354696.1, MIR3659HG, ENSG00000230757, TMEM151A, TUBAL3, ENSG00000267383, AC007663.4, TMCO4, KLHL6, LINC02351, ARHGEF17-AS1, PARP6, MIR7106, SLC5A6, DNAAF6, AGMO, MAPK8,
ENSG00000277413, ENSG00000216307, PPP5D1P, ENSG00000256769, MBNL2, AP005137.2, ENSG00000241990, HGSNAT, BCO2, CYB5R1, C1orf87, MAPKAPK3, SDHD, RNA5SP295, SRSF2, LOC105378044, MAP4, MTND4P27, HMGN2P22, ZXDC, LINC02950, ENSG00000226522, KIF4B, LOC124904963, MT-TK,
AP003174.1, AC134312.6, RHOH, UBE2F-SCLY, IER2, RRAS, ZNF398, UBA1, KPNA1, DDX31, IL17RE, ANKMY1, CLCNKB, ENSG00000219608, ENSG00000273497, TMEM254, RNU6-897P, STX19, ENSG00000279409, RAPGEF4, NEK10, RBM38, ENSG00000224857, AC080129.1, ENSG00000225447,
WTAP, ZNF524, ENSG00000226085, IPO7, LIMD2, MYO15B, LOC124902888, ENSG00000227857, AHI1-DT, JHY, RPL21P130, MIR3945HG, AC008033.3, PPID, ZNF823, DCP1B, SORBS2-AS1, CCDC186, AC122710.1, FEN1, MMP20, SAMD4A, ENSG00000176923, ENSG00000226986, PLA2G4C-AS1,
MLKL, ENSG00000258202, ENSG00000249947, ENSG00000269107, GSKIP, RNU6-384P, LINC00609, ENSG00000248616, ENSG00000186369, CPT1C, EMB, C12orf57, ENSG00000228262, PILRB, DPP4, AC100791.3, PSMD5, AC010729.2, ENSG00000252993, ENSG00000251273, PRKAG2, SEL1L, MTX2, FOXS1, FAIM,
LINC01898, RBL2, SIGLEC9, RPL23AP52, GPC5, ENSG00000259459, INPP4B, DLX3, RN7SL738P, MT-ND2, ZNF16, LINC03013, ASB14, LINC00102, MTCO3P11, RPL13P12, AHRR, LOC105375743, ENSG00000280277, MT3, ENSG00000271118, ENSG00000224080, NFIL3, ENSG00000228420, LARP7P1,
LOC105372253, AC023469.2, PBX3, RNU5B-1, CFAP20DC, AC023509.3, MSMB, MAB21L3, AL034376.2, KIAA1755, LINC02026, KLHL41, EEF1B2P5, ENSG00000255960, ENSG00000259848, DPPA2P1, AP3S1, ENSG00000280340, EML5, Z82244.1, SEPTIN7P1, TM4SF18, AL356311.1, XKR9, NAB2,
ENSG00000232212, AC117462.1, RALGAPA2, ENSG00000235559, ENSG00000279799, BFSP2, C1QTNF12, RNU6ATAC15P, WNT3, LINC02987, PRPF6, ENSG00000259404, CRIP1P3, DAP-DT, AHNAK, APLN, ENSG00000279757, LINC00681, AC244517.11, MX1, C3orf85, MIR4716, TWNK, PTH1R, U62317.3,
ENSG00000228111, CST3, AC009229.1, AC018511.1, COL26A1, CYBRD1, TMEM260, ENSG00000251186, SNORA3C, RUNDC3B, NEK2-DT, IP6K2, TMA7B, CCDC15, ENSG00000238150, AC007991.2, ZNF99, UGT1A1, AADACP1, ZNF235, GPATCH3, MVP, ZNF676, AC090358.1, ENSG00000236963,
RCAN2-DT, AC017083.2, PIK3C3, ENSG00000230138, AC244517.4, TTC39C-AS1, SCRIB, IAH1, ENSG00000263082, MYO3B, FAAP24, ENSG00000264630, IGLV3-21, NREP-AS1, RNU1-39P, AP003059.2, RNU6-523P, AC010531.3, AL139246.4, ENSG00000264538, ENSG00000282996, ENSG00000213104, PRXL2B, AGBL3, ZNF804A,
PIGU, TVP23A, GTF2I-AS1, REPS1, AC009716.1, UGT2B11-AS1, ENSG00000225742, DCTN3, C1QBP, RNA5SP273, AC098798.1, POLG2, ENSG00000232073, ZMYM5, LINC02263, AC135050.1, EIF2B4, SECISBP2L, ENSG00000267714, LOC100652758, AC108449.2, AJ003147.1, NFATC2, GOLGA4, ENSG00000251549,
ENPP5, ENSG00000228958, RPL26P27, MDGA1, RNU6-117P, EIF3K, SLCO4A1, MIR4265, SCUBE1-AS1, ENSG00000283265, CC2D1B, AC134312.1, LRRC34, SMR3B, AC005519.1, LOC112267969, ENSG00000267486, MIR23A, CDCA3P1, TBC1D20, ENSG00000263125, AC003965.2, MIR3177, USP40, EIF4BP3,
RAD21L1, LINC01224, RPRD1A, SLC38A7, ENSG00000242741, CAPZA1, ENSG00000116957, AC021016.3, EPS15-AS1, AC100872.2, SENP8, AC099786.3, LUNAR1, AC130895.1, AL049836.1, HOTAIRM1, ENSG00000237249, LINC02737, KCNQ1, GABRB2, FBXO40, NKAIN1, ENSG00000259164, BANF2, MTOR,
ENSG00000227077, DBP, MBIP, FOLR3, SHISAL2B, AP002856.2, ENSG00000261793, LOC105377134, AL132712.1, LINC03048, LYG2, PTEN, DNTTIP2, ENSG00000243479, RASIP1, ZNF763, ENSG00000234816, ATG7, ENSG00000225674, ENSG00000271040, IFIT1, CMIP, ENSG00000242154, LOC101927468, KRT8P44,
FRG1, AL450468.2, ENSG00000229409, ENSG00000251437, ENSG00000259557, SLC9A3-OT1, MORC3, RNU2-60P, PEMT, LINC01148, GABARAPL2, GPR152, ARHGAP10, RNY4P37, AC011676.1, TRIM17, ENSG00000268080, ZFAND2A-DT, AC009152.1, FZD8, RNA5SP476, LAPTM4A, RNA5SP136, CHMP3-AS1, LIPT1,
MTND5P8, ENSG00000279348, LOC101927495, ENSG00000267416, ENSG00000279982, AC012070.1, ACTR1B, UBE2V1P10, ENSG00000260990, LCMT2, LINC01291, CFAP92, POLR3A, AC022211.1, NOL11, CSRNP1, ENSG00000253227, SPMAP1, HPS1, RNU6-840P, ENSG00000269961, ENSG00000221042, MIR4453HG, KRTAP10-7, ENSG00000269188,
LINC00619, ENSG00000260803, MTFMT, PRRG2, SARDH, ZNF182, MCM8-AS1, FMO3, AC068944.1, AC136628.4, ENSG00000278451, ENSG00000148362, ATP6V1H, CD27-AS1, IL17D, HOXA11-AS, PTPRF, RN7SL464P, LINC02172, AC062032.1, MIR522, AL590385.1, LOC124904863, QSOX1, NFAT5,
ENSG00000213871, MTATP6P20, IQSEC3P2, XAF1, GLUD1P2, PDYN, AC108515.1, RN7SL778P, HOXD3, ENSG00000263343, IGHV3-75, LINC02615, ENSG00000250971, GCH1, LRCH1, ENSG00000273345, ANKZF1, ENSG00000227398, ENSG00000255463, TMEM119, RACK1, OGN, ARMH4, MYDGF, AC068790.7,
RPL28P2, HNRNPA3, CBX6, ENSG00000273297, ENSG00000250045, FOXN1, LOC124900436, UXS1, ZFP57, AL022322.1, APH1A, PZP, ENSG00000274547, INPPL1, ATOSB, GS1-24F4.2, USH2A, AL583852.1, COPB2, RN7SL672P, GJA5, ENSG00000277108, ENSG00000255169, EGFR-AS1, WIF1,
ENSG00000271275, HOXB3, GABRR2, UCK2, RLIG1, PKD1L2, ENSG00000260234, RPL32P37, CYRIA, H2BC2P, ZFR, BCL2A1, ENSG00000204352, SESN1, LOC124904441, FUCA2, AC087388.1, COQ5, AGPAT2, PTENP1-AS, KCNV2, LXN, LINGO1-AS3, GFM1, PAN3,
GLYATL1, FAM170B, MYH10, MIR5692B, ARTN, SPATA20, LOC100422263, UTP11, PIK3R5, SEC22B, IL20RB, AL139193.1, ENSG00000250645, ENSG00000223650, TSNARE1, PCDHB16, DESI2, ENSG00000254255, NDUFB8, RN7SKP43, MIR1282, ENSG00000271357, AIMP1, WNT7A, H2BP1,
PKDCC, ARAP1, LINC01972, AC097713.1, ENSG00000259265, LPGAT1-AS1, ACSL5, CLDN10, RNU4ATAC5P, RNF144A, TMEM63A, CPVL-AS2, MFAP3, KIFC3, LINC02731, ZFP3, AC025252.1, MRPS26, NECTIN3, ERAP2, SNAP29, LINC00473, AC009486.1, MTCO1P29, USP54,
MIR30C2, DCUN1D1, DHCR24, ENSG00000272431, RN7SKP42, ENSG00000273734, IRGQ, ENSG00000213513, APEX2, HMX1, ARHGAP6, CENPO, GDNF, RNF186, VWDE, ENSG00000213150, ENSG00000230994, ENSG00000236527, ENSG00000262420, TRDD2, ENSG00000259918, PGPEP1, CLCF1, HUNK, LINC02751,
ENSG00000152926, GET4, BX927359.1, VWF, PRH2, EEF1B2P3, ENSG00000250300, NXNL1, ENSG00000218027, PAK5, TRGV5P, ENSG00000258230, ENSG00000224407, DBNL, RNU6-139P, AMTN, HPCAL4, CHKB, LOC124900399, WDR27, PPOX, CCDC110, GNA13, DEF6, NLRP6,
TUT7, CCDC160, ENSG00000266537, CACNA1G, ENSG00000279035, ENSG00000230295, ENSG00000279515, KIR3DP1, MKS1, ENSG00000178082, RBM48, SMOX, AP001469.2, TFAP2E-AS1, ENSG00000279464, AC011497.1, AC010768.4, ENSG00000237139, ENSG00000256155, AC126177.8, EBF2, SERPINB8, AC084024.1, ENSG00000249746, DDERMMAL,
RCN1, ENSG00000234911, ENSG00000240027, SNORA17B, SSRP1, ENSG00000280376, HCK, TELO2, B4GALT4, RNF38, AC000041.2, AC016735.1, CNN1, ENSG00000253455, AC016999.1, ENSG00000244167, SPACA3, H2AL3, NDUFB5, CNTN2, YWHAQ, RNU6-627P, TBC1D4, RNU7-1, ENSG00000243518,
CSGALNACT2, RPL12P43, RPL13AP11, ADH7, LOC101928819, RN7SKP13, RNU6-329P, TAOK1, PFN4, ENSG00000241362, ENSG00000251619, ZNF350, POLR2E, MED11, LINC01140, AP000640.1, ENSG00000260357, ENSG00000267360, TRBV5-7, ENSG00000214077, ENSG00000282907, FXR2, ADK, LAMB2, PURB,
RPL21P8, IFT22, HMCN1, IQGAP2, ENSG00000244573, LAP3, ENSG00000259493, AC079385.3, DNAAF11, GNG5, INHBA-AS1, RPL10A, STON1-GTF2A1L, RPL6P11, SC5D, STK17A, PRKCH-AS2, TAGLN2, HIPK2, P2RY14, RCC1, GSDME, ENSG00000271573, RAP1GAP2, RPS6P10,
GPBP1, AC243773.1, DUSP28, COA8, AL132801.1, MTG1, ENSG00000233860, PABPC1, MANSC1, DAND5, ENSG00000255726, P3R3URF, ABHD16A, CSNK1A1, TAFAZZIN, LINC03036, ENSG00000260430, DEPP1, PDIA6, DNAJC18, LOC101927605, ENSG00000263809, SPATA46, TYR, ENSG00000231345,
GK3, ENSG00000230338, ENSG00000224614, AL450306.1, RNU6-1321P, ENSG00000227495, AC114803.1, SURF6, AC010980.1, AC006213.5, ENSG00000249176, CACNG7, CCNP, PBX2, ATP11A, ENSG00000249189, TNRC6C-AS1, ZBTB35, KRT8P31, MED22, IL15RA, AC099398.1, AL117328.2, ANKH, LAT2,
SCP2, FHIT, INTS6P1, ENSG00000259342, TM2D2, MRPL54, ENSG00000241846, KRT31, CEBPZ, AFM, CHD3, SLC22A23, INSYN2B, RNF126P1, CMBL, AC018809.1, ENSG00000255221, SLAMF7, ENSG00000229251, DGKI, ENSG00000280987, ENSG00000259266, MIR548AW, ENSG00000217241, IGLC6,
AL353622.2, UGT3A1, AL161668.4, ENSG00000230140, ENSG00000213014, LOC102724684, NFX1, ENSG00000179277, MYRFL, ENSG00000279353, AC011462.2, REM1, ROR1-AS1, ENSG00000260900, HEXD, PLEKHH1, LOC100419977, AL031674.1, ENSG00000271991, ENSG00000231802, TYROBP, AC084871.1, ZBTB24, CD63, AL583805.2,
B3GNT8, ENSG00000267110, NQO1-AS1, AC092675.2, AC012363.2, KIAA0930, LINC02249, ENSG00000230551, ENSG00000267653, SMIM30, DLEC1, FAM227B, ALDH18A1, WWC2-AS1, ENSG00000226989, LOC101927896, GPRC5A, NOTCH4, ATP6V0E1P1, SNORA22, ACER3, TMSB4Y, AC069209.1, LOC100422020, AL606834.1,
SNHG27, STK3, CLPP, ENSG00000270243, CEP57, DNAJC1, ENSG00000230415, MAMSTR, LINC02603, ENSG00000242953, PRCPP1, AC074135.2, BLTP2, SCNN1D, DDAH2, AC008734.1, ENSG00000271200, GPBP1L1, ENSG00000253993, AC103949.1, PPM1M, SELENOV, MMP21, EEF1A1P36, ENSG00000233028

Factor: FOXA2 (forkhead box A2)
